# propanoate transmembrane transport

Organism: Xenopus laevis
Source: Gene Ontology annotations
Aspect: biological process
Evidence codes: ISS sequence or structural similarity

The directed movement of propionate into, out of or within a cell, or between cells, by means of some agent such as a transporter or pore.

Genes annotated directly (1):
- slc5a8.L (solute carrier family 5 member 8, gene 1 L homeolog): acts upstream of or within, ISS

Identifier: GO:0015730
Synonyms: propionate transport
Parent terms: is a short-chain fatty acid transmembrane transport
